Organism: Homo sapiens
Source: Rat Genome Database disease ontology annotations
Evidence codes: EXP inferred from experiment; IDA direct assay; IEP expression pattern; IMP mutant phenotype; ISO sequence orthology

Genes annotated directly (18):
- ADAMTS13 (ADAM metallopeptidase with thrombospondin type 1 motif 13): IEP PMID:16189276
- ELANE (elastase, neutrophil expressed): IEP PMID:10912863; IEP PMID:20655560
- F13A1 (coagulation factor XIII A chain): IDA PMID:16642548
- F2 (coagulation factor II, thrombin): EXP from CTD PMID:1894189; IEP PMID:1336986; IEP PMID:19682336; 2 more
- F3 (coagulation factor III, tissue factor): EXP from CTD PMID:20642682; IDA PMID:3802033; IEP PMID:8914465; 1 more | treatment, ISO PMID:34246626
- F7 (coagulation factor VII): EXP from CTD PMID:16159073
- FGA (fibrinogen alpha chain): ISO PMID:23538169 | treatment, ISO PMID:22800895
- GP6 (glycoprotein VI platelet): IEP PMID:24325877
- IL10 (interleukin 10): IEP PMID:16613997
- IL6 (interleukin 6): IEP PMID:16613997; ISO PMID:16932226 | severity, IEP PMID:16518755 | treatment, ISO PMID:16810104
- OXT (oxytocin/neurophysin I prepropeptide): EXP from CTD PMID:15547535
- PLAT (plasminogen activator, tissue type): IEP PMID:23726093 | treatment, ISO PMID:1425827
- PROC (protein C, inactivator of coagulation factors Va and VIIIa): EXP from CTD PMID:18376272; ISO PMID:9788960 | treatment, IEP PMID:10936861
- SERPINC1 (serpin family C member 1): EXP from CTD PMID:6233579 | treatment, IDA PMID:2679067
- SERPINE1 (serpin family E member 1): ISO PMID:23737601 | treatment, ISO PMID:15869603
- TFPI (tissue factor pathway inhibitor): IEP PMID:11074537; IEP PMID:8914465; ISO PMID:9426395 | treatment, IDA PMID:8292719; IDA PMID:8929465
- THBD (thrombomodulin): EXP from CTD PMID:9134660; IMP PMID:21569368 | treatment, IDA PMID:23952647
- TNF (tumor necrosis factor): severity, IEP PMID:16518755

Disease: disseminated intravascular coagulation
A disorder characterized by procoagulant substances entering the general circulation causing a systemic thrombotic process. The activation of the clotting mechanism may arise from any of a number of disorders. A majority of the patients manifest skin lesions, sometimes leading to PURPURA FULMINANS.
Identifier: DOID:11247
Synonyms: Consumption Coagulopathies; Consumption Coagulopathy; defibrination syndrome; DIC; diffuse or disseminated intravascular coagulation
Parent terms: is a blood coagulation disease; is a hemorrhagic disease; is a thrombophilia
Child terms with annotated genes: DIC in newborn (1); Acute Traumatic Coagulopathy (1)
